D-2-hydroxyglutaric aciduria 2
Homo sapiens, Rat Genome Database disease ontology annotations

A D-2-hydroxyglutaric aciduria that has material basis in heterozygous mutation in IDH2 on 15q26.1.

Identifier: DOID:0111352
Synonyms: D2HGA2; IDH2-RELATED CONDITION
Parent terms: is a D-2-hydroxyglutaric aciduria; is a autosomal dominant disease
Evidence codes: IAGP association of genotype and phenotype

Genes annotated directly (1):
- IDH2 (isocitrate dehydrogenase (NADP(+)) 2): IAGP from ClinVar; IAGP from OMIM; IAGP from ClinVar PMID:16199547; 5 more
